17-beta-hydroxysteroid dehydrogenase (NAD+) activity
Canis lupus familiaris, Gene Ontology annotations

Catalysis of the reaction: a 17-beta-hydroxysteroid + NAD+ = a 17-oxosteroid + NADH + H+.

Identifier: GO:0044594
Parent terms: is a steroid dehydrogenase activity, acting on the CH-OH group of donors, NAD or NADP as acceptor
Child terms with annotated genes: testosterone dehydrogenase (NAD+) activity (5)
Aspect: molecular function
Evidence codes: IEA electronic annotation

Genes annotated directly (2):
- HSD17B10 (hydroxysteroid 17-beta dehydrogenase 10): enables, IEA
- HSD17B8 (hydroxysteroid 17-beta dehydrogenase 8): enables, IEA

Further genes annotated to more specific terms (3):
- DHRS9 (dehydrogenase/reductase 9)
- HSD17B2 (hydroxysteroid 17-beta dehydrogenase 2)
- HSD17B6 (hydroxysteroid 17-beta dehydrogenase 6)
